Organism: Homo sapiens
Source: GenCC gene-disease validity submissions

Genes (1):
- ELF4 (E74 like ETS transcription factor 4): definitive (x-linked, ClinGen) PMID:34326534 PMID:35266071; strong (x-linked, Labcorp Genetics (formerly Invitae)) PMID:34326534 PMID:36477361; supportive (x-linked recessive, Orphanet) PMID:34326534

Disease: autoinflammatory syndrome, familial, X-linked, Behcet-like 2
Identifier: MONDO:0024770
